Organism: Caenorhabditis elegans
Source: WormEnrichr library GO Cellular Component GeneRIF
Set type: genes linked to the term through PubMed papers that mention both

Genes (28):
alx-1, arl-8, ccz-1, dma-1, kpc-1, let-23, nhx-2, pbo-1, ppk-3, rab-11.1, rab-5, rab-7, rei-1, ric-19, rpm-1, sand-1, sec-22, sid-5, sma-10, sma-6, sorf-1, sorf-2, tbc-2, tbc-8, unc-108,
vps-29, vps-34, vps-51

Gene set: late endosome (GO:0005770)
